# decreased size of the epaxial muscle

Organism: Xenopus laevis
Source: Xenbase phenotype annotations

An abnormal reduction in the size of the epaxial muscle.

Genes whose perturbation gives this phenotype (2):
- lbx1.S (ladybird homeobox 1 S homeolog): mRNA injection PMID:16339190
- lbx1.L (ladybird homeobox 1 L homeolog): mRNA injection PMID:16339190

Identifier: XPO:0103335
Synonyms: abnormally small epaxial muscle
